# subcortical band heterotopia

Organism: Danio rerio
Source: Alliance of Genome Resources disease annotations
Evidence codes: IEA electronic annotation

A congenital nervous system abnormality characterized by migration of neurons to ectopic locations in the brain where the neurons form areas that appear as band-like clusters of white tissue underneath the gray tissue of the cerebral cortex.

Associated genes (3):
- dclk2b (doublecortin like kinase 2b): implicated via orthology, IEA based on DCX (Hsa), Dcx (Rno)
- eml1 (EMAP like 1): implicated via orthology, IEA based on EML1 (Hsa), Eml1 (Mmu), Eml1 (Rno)
- wdr75 (WD repeat domain 75): implicated via orthology, IEA based on NAN1 (Sce)

Identifier: DOID:0111169
Synonyms: band heterotopia; band heterotopia of brain; BH; bilateral subcortical heterotopia; DC syndrome; double cortex
Parent terms: is a congenital nervous system abnormality
